Disease: carbamoyl phosphate synthetase I deficiency disease
Species: Saccharomyces cerevisiae S288C
Database: Alliance of Genome Resources disease annotations
Description: A urea cycle disorder that involves accumulation of ammonia in the blood.
Identifier: DOID:9280
Synonyms: Carbamoyl Phosphate Synthase (Ammonia) Deficiency Disease; carbamoyl phosphate synthase 1 deficiency; carbamoyl phosphate synthase 1 deficiency disease; Carbamoyl Phosphate Synthase 1 Deficiency Disease (Ornithine Carbamoyl Phosphate Deficiency); CARBAMOYL-PHOSPHATE SYNTHASE I DEFICIENCY; Carbamoyl-Phosphate Synthase I Deficiency Disease (Ornithine Carbamoyl Phosphate Deficiency)
Parent terms: is a autosomal recessive disease; is a mitochondrial metabolism disease; is a urea cycle disorder
Evidence codes: IEA electronic annotation

Associated genes (2):
- CPA2 (carbamoyl-phosphate synthase (glutamine-hydrolyzing) CPA2): implicated via orthology, IEA based on CPS1 (Hsa), Cps1 (Mmu)
- URA2 (bifunctional carbamoylphosphate synthetase/aspartate transcarbamylase): implicated via orthology, IEA based on pyr-1 (Cel)
